Compound: PD129790
Species: Homo sapiens
Database: Probes & Drugs

Targets (4):
- CA9 (carbonic anhydrase 9): biochemical pActivity 7.3
- CA2 (carbonic anhydrase 2): biochemical pActivity 7.02
- CA1 (carbonic anhydrase 1): biochemical pActivity 6.95
- STS (steroid sulfatase): covalent
